LCE1D (Homo sapiens): relations recorded in curated interaction databases

LCE1D interacts with ALPP (IntAct/BioGRID) [PMID 32296183]; AMOT (BioGRID) [PMID 32296183]; CATSPER1 (IntAct/BioGRID) [PMID 32296183]; CYSRT1 (IntAct/BioGRID) [PMID 27107012, 32296183]; GRN (IntAct/BioGRID) [PMID 32296183]; HOXA1 (IntAct/BioGRID) [PMID 32296183]; KRTAP1-3 (IntAct/BioGRID) [PMID 32296183]; KRTAP1-5 (IntAct/BioGRID) [PMID 27107012, 32296183]; KRTAP10-1 (BioGRID) [PMID 32296183]; KRTAP10-11 (IntAct/BioGRID) [PMID 32296183]; KRTAP10-5 (IntAct/BioGRID) [PMID 32296183]; KRTAP10-7 (IntAct/BioGRID) [PMID 32296183]; KRTAP10-8 (IntAct/BioGRID) [PMID 32296183]; KRTAP10-9 (IntAct/BioGRID) [PMID 32296183]; KRTAP2-3 (BioGRID) [PMID 32296183]; KRTAP2-4 (IntAct/BioGRID) [PMID 32296183]; KRTAP4-1 (IntAct/BioGRID) [PMID 32296183]; KRTAP4-11 (IntAct/BioGRID) [PMID 32296183]; KRTAP4-12 (IntAct/BioGRID) [PMID 32296183]; KRTAP4-2 (IntAct/BioGRID) [PMID 32296183]; KRTAP4-4 (IntAct/BioGRID) [PMID 32296183]; KRTAP4-5 (IntAct/BioGRID) [PMID 32296183]; KRTAP5-11 (IntAct/BioGRID) [PMID 32296183]; KRTAP5-2 (IntAct/BioGRID) [PMID 32296183]; KRTAP5-3 (IntAct/BioGRID) [PMID 32296183].
LCE1D interacts with KRTAP5-4 (IntAct/BioGRID) [PMID 32296183]; KRTAP5-6 (IntAct/BioGRID) [PMID 32296183]; KRTAP5-9 (IntAct/BioGRID) [PMID 32296183]; KRTAP9-2 (IntAct/BioGRID) [PMID 32296183]; KRTAP9-3 (IntAct/BioGRID) [PMID 32296183]; KRTAP9-8 (IntAct/BioGRID) [PMID 32296183]; LCE1B (IntAct/BioGRID) [PMID 32296183]; LCE1C (IntAct/BioGRID) [PMID 32296183]; LCE1E (IntAct/BioGRID) [PMID 32296183]; LCE1F (IntAct/BioGRID) [PMID 32296183]; LCE2A (IntAct/BioGRID) [PMID 32296183]; LCE2B (IntAct/BioGRID) [PMID 32296183]; LCE2C (IntAct/BioGRID) [PMID 32296183]; LCE2D (IntAct/BioGRID) [PMID 32296183]; LCE3B (IntAct/BioGRID) [PMID 32296183]; MACO1 (IntAct/BioGRID) [PMID 32296183]; MDFI (IntAct/BioGRID) [PMID 32296183]; MEOX2 (BioGRID) [PMID 32296183]; NBPF19 (BioGRID) [PMID 32296183]; NOTCH2NLA (BioGRID) [PMID 32296183]; NOTCH2NLC (IntAct) [PMID 32296183]; NTAQ1 (IntAct/BioGRID) [PMID 32296183]; PCSK5 (IntAct/BioGRID) [PMID 32296183]; PIAS4 (IntAct/BioGRID) [PMID 32296183]; RAD54L2 (IntAct/BioGRID) [PMID 32296183].
LCE1D interacts with RGS17 (IntAct/BioGRID) [PMID 32296183]; RNF4 (IntAct/BioGRID) [PMID 32296183]; SCARF1 (IntAct/BioGRID) [PMID 32296183]; SMCP (IntAct/BioGRID) [PMID 32296183]; SPRY1 (IntAct/BioGRID) [PMID 32296183]; TGFB1 (IntAct/BioGRID) [PMID 32296183]; TRIM42 (IntAct/BioGRID) [PMID 32296183]; UBE2I (BioGRID) [PMID 32296183].